# MP_ABSENT_COAT_PIGMENTATION

Organism: Mus musculus
Source: MSigDB 2026.2.Mm, Mammalian Phenotype Ontology

fur or hair is devoid of coloration and appears white

Members (12):
Tyr, Sox10, Mfsd12, Atp7a, Ednrb, a, Arb2a, Kitl, Pax3, Mitf, Recql4, Kit

Exact source: MP:0005171
